# ADP-ribosylarginine-[protein] hydrolase activity

Organism: Canis lupus familiaris
Source: Gene Ontology annotations
Aspect: molecular function
Evidence codes: IBA biological aspect of ancestor; IEA electronic annotation

Catalysis of the reactions: H2O + N(omega)-(ADP-D-ribosyl)-L-arginyl-[protein] = ADP-D-ribose + L-arginyl-[protein], and H2O + N(omega)-(ADP-D-ribosyl)-L-arginine = ADP-D-ribose + L-arginine.

Genes annotated directly (2):
- ADPRH (ADP-ribosylarginine hydrolase): enables, IEA; IBA
- ADPRHL1 (ADP-ribosylhydrolase like 1): enables, IEA

Identifier: GO:0003875
Synonyms: ADP-ribosylarginine hydrolase activity; ADPribosylarginine hydrolase activity
Parent terms: is a hydrolase activity, hydrolyzing N-glycosyl compounds; is a catalytic activity, acting on a protein
